# FLT3 (fms related receptor tyrosine kinase 3)

Organism: Homo sapiens
Source: KEA3, HIPPIE library
Content: binding partners from HIPPIE

Interacting proteins (42):
ABL1, ABL2, BLK, CBL, CBLB, CRK, CRKL, FIZ1, FLT3, FLT3LG, FYN, GRB10, GRB2, HSP90AA1, IKBKG, IL7R, INPP5D, LCK, MRPS28, NCK1, PIK3R1, PIK3R3, PIM1, PTPN11, PTPN12,
PTPN6, PTPRJ, RASA1, SH3BP2, SIAH1, SLA, SOCS1, SOCS2, SOCS6, SPI1, STAT3, STAT5A, SYK, TNS1, UBE2L6, VEGFA, YES1
